Thalassophryne nattereri: curated Gene Ontology annotations
Source: UniProt-GOA
Evidence codes: EXP inferred from experiment

extracellular region (cellular component, GO:0005576)
- P0DUJ6 (Niq CART3): located in, EXP PMID:32206496
